Organism: Homo sapiens
Source: ChEA3 tissue library, hematopoietic
Content: genes co-expressed with the factor in samples of this tissue

Co-expressed genes (300):
RP11-632K21.6, RP11-632K21.7, RP11-511P7.4, CTD-3066C23.1, RP11-690I21.1, CKAP5, GAL3ST4, CACUL1, PSMC1P13, RP11-480I12.2, DMTF1, GORASP1, ANXA10, MRPS11P1, RP11-81A22.5, YWHAH, PSMC1P6, AL356289.1, TSNAX, PAN3, RDH8, BLCAP, PWP1, PRSS8, PSMC1P10,
FDX1P1, CEP19, DGCR8, H2AJ, RP11-163O19.8, PAK2, G2E3, RP11-777B9.4, PSMC1P3, CRLF3, PTPRVP, SUCLG2P4, CNGB3, LRRC43, COG8, AL031601.4, TRAJ45, AP000648.6, IGLV3-2, TRAJ47, TRAJ46, RP3-341D10.1, AC073464.7, RP11-250H24.6, RP11-397G17.1,
PPP3CC, PPP4R2, XXBAC-BCX105G6.12, SCML2, RPS6KB1, RP11-128B16.5, LAMC3, BAG1, RP11-717K11.2, WFDC3, KCNH8, RAB12, PTPRH, PNPLA7, CTD-2160D9.1, HYCC2, SENP7, RPL21P122, RP11-312P21.2, TRBV10-2, TYR, MRPL37P1, BCAS4, BCAS2, UPF2,
PRMT2, AADACL2, CTD-2554C21.1, RPL21P135, AC024060.1, CEP78, RRP8, LCA5L, PHYHD1, ZMYM2, SDHAF4, RAB42, ZNF81, MON2, FFAR4, BCAS2P3, GLIPR1L2, RPS4XP19, GAPDHP22, CTD-2083E4.5, OR7A19P, POLR2I, KCTD9P1, SLC17A7, E2F7,
DDX50P1, KLF2P4, RP11-597D13.7, NDUFV2, PCMTD1P7, PSMC1P12, CTD-2331H12.8, SLC29A4, N4BP2L2, ANKRD20A2P, RPS6P20, PSMG2, RP11-428G5.7, CCN6, DPYD, RP11-339B9.1, RAC1P7, TRPV3, AC131263.1, SLC17A4, CHD7, RP11-81M19.3, PSMC1, HERPUD2, MYT1L,
AC004453.8, ELFN1, FMO1, VIPR2, SIGLEC11, ERICH1, KBTBD11-OT1, RP3-522J7.5, RPS6KA3, RUBCNL, TUBB8P9, DGCR5, HECTD2, F2RL3, PPP2R2C, HNRNPA3P16, CYP4F25P, RP11-350D23.4, INSIG1, CNIH3, C3orf70, GABRA4, ADAM29, SLC27A1, EHMT1,
RPLP0P2, DSC3, ANKUB1, RP11-730A19.5, RP11-1174L13.2, PLA2G4C, KCNQ3, GRAMD2A, ODAPH, SYT16, TTC16, KCNJ16, PRR3, ARHGEF4, ASIC4, CHURC1-FNTB, TIPE1, IGSF10, CA11, TAF12, P2RX5-TAX1BP3, YIPF6, POMT2, GJB1, P2RX3,
TRMT61B, RP11-577H5.5, FAR2P2, ZNF221, CELA2A, SLC39A5, OR7A17, SLC28A2, LAMA1, RP11-345K9.3, SLC1A6, GDAP2, TIA1, MTND1P14, EIF1AD, LDHBP1, NDUFA5, GLB1L3, FDX1, RPS7P11, GRK5, BSND, RP11-366I13.3, PIK3C3, PRORY,
RP11-476C8.2, BCAS2P1, IGFL3, HMGB1P39, SMIM11B, PTGES, MTFR1, TLK1, ATP6V1F, RP11-15J10.8, METTL4, RP11-644F5.15, CNTNAP3, TMPRSS11B, FBLIM1, MORN1, MINAR2, KMT2E, CREB3L1, JMJD7, GAPDHP25, AC010468.1, PSMC1P2, C9orf85, UPB1,
NEK9, CHDH, RBMS3, AKAP6, RARRES2, CTD-2410N18.1, TRAPPC5, FBXW7, ABCB5, LPAR3, TMEM186, RP1-292B18.1, SATB2, CYB5A, FER1L4, PHC3, PCDHA5, TMEM68, SSBP2, PHLPP1, EIF2B1, RIPPLY3, BCLAF1P2, ALG1, NRF1,
RB1CC1, CHST6, FABP5P5, SLC35D1, SGCB, RP11-402J7.2, VN1R2, RPL23AP59, RP11-383G6.4, PIAS2, GARRE1, AC007229.3, APBA3, UBTD2, PAK4, PLA2G4F, YAF2, RP13-210D15.8, RNF207, FAM221B, SLC6A11, ARHGDIG, RP11-545E8.1, IARS2P1, RP11-321E8.8,
RP11-496H1.1, FAM149A, CYP1A2, CTD-3105H18.18, GATD1, ZNF713, PIMREG, UPK3BL1, CCDC12, ZNG1F, HIKESHI, ST8SIA3, RAB43, WASHC2A, COX18, RP11-44F14.1, SERF1A, CCDC24, TMEM130, STRA6, MIX23, TAPT1, RP11-484L7.1, SHC1P2, PDXDC2P

Transcription factor: ZFP30 (ZFP30 zinc finger protein)
